ATP6AP1
Homo sapiens, miEAA, miRTarBase mature

microRNAs (51):
hsa-miR-1226-5p hsa-miR-1237-5p hsa-miR-1273h-5p hsa-miR-1286 hsa-miR-15a-5p hsa-miR-185-5p hsa-miR-196b-3p hsa-miR-204-3p hsa-miR-218-5p hsa-miR-26b-5p hsa-miR-30b-3p hsa-miR-30c-1-3p hsa-miR-30c-2-3p hsa-miR-3147 hsa-miR-320e hsa-miR-3689a-3p hsa-miR-3689b-3p hsa-miR-3689c hsa-miR-4292 hsa-miR-4306 hsa-miR-4425 hsa-miR-4436a hsa-miR-4488 hsa-miR-455-3p hsa-miR-4644
hsa-miR-4646-5p hsa-miR-4690-3p hsa-miR-4697-5p hsa-miR-4727-3p hsa-miR-4747-5p hsa-miR-486-3p hsa-miR-5000-3p hsa-miR-504-5p hsa-miR-5196-5p hsa-miR-5685 hsa-miR-601 hsa-miR-6165 hsa-miR-6731-5p hsa-miR-6732-3p hsa-miR-6779-5p hsa-miR-6780a-5p hsa-miR-6788-5p hsa-miR-6791-5p hsa-miR-6843-3p hsa-miR-6846-5p hsa-miR-6848-3p hsa-miR-6848-5p hsa-miR-6878-5p hsa-miR-8085 hsa-miR-887-5p
hsa-miR-92a-1-5p
